Organism: Mus musculus
Source: Gene Ontology annotations
Aspect: cellular component
Evidence codes: IEA electronic annotation; ISO sequence orthology

Genes annotated directly (1):
- Chrna2 (cholinergic receptor nicotinic alpha 2 subunit): located in, ISO; IEA

Further genes annotated to more specific terms (118):
Arc, Kif3c, Madd, Armcx6, Kif1c, Kif2a, Hip1r, Pqbp1, Dtnbp1, Pafah1b1, Grik2, Bloc1s5, Sod1, Klhl17, Ank3, Zc3h14, Cttn, Kif5c, Abhd12, Cdkl5, Pick1, Stau1, Hif1a, Bloc1s4, Armcx3,
Grik3, Snapin, Bloc1s1, Ap3b2, Ranbp1, Wls, Ap3s2, Kif5a, Arl8b, Kif17, Oprm1, Uhmk1, Kcnab1, Lrrk2, Map2, Bsn, Wasf1, Armcx1, Rab17, Fmr1, Ap3d1, Rab27b, Caly, Agtpbp1, Dync1i1,
Bloc1s2, Ap3m1, Hnrnpab, Hnrnpa2b1, Dlg2, Map1a, Ckap5, Dst, Ap3s1, Dynll1, Bloc1s3, Eif4ebp2, Kifc2, Abhd13, Tmem108, Stau2, Trim46, Kif1a, Hsbp1, Map6, Mgarp, Spg7, Camk2a, Spast, Rab21,
Arl8a, Hdac6, Dync1h1, Canx, Hap1, Kif21b, Mapk1, Dlg4, Agbl4, Htt, Bloc1s6, Armcx2, Kif3a, Nefh, Septin9, Gabarapl1, Hpca, Ada, Trak2, Ndel1, Flot2, Kifap3, Armc10, Sybu, Neto1,
Gria2, Kif21a, Kif3b, Kif1b, Mapk8, Trak1, Map2k1, Uchl1, Ap3b1, Map2k4, Actr10, Ap3m2, Mapk8ip3, Baiap2, Nefl, Hspb1, Kif5b, Rangap1

GO term: neuron projection cytoplasm
All of the contents of a plasma membrane bounded neuron projection, excluding the plasma membrane surrounding the projection.
Identifier: GO:0120111
Parent terms: is a cytoplasm; part of neuron projection
Child terms with annotated genes: dendrite cytoplasm (45); neuronal ribonucleoprotein granule (10); axon cytoplasm (72)
